Organism: Homo sapiens
Source: GenCC gene-disease validity submissions

Genes (2):
- NDUFAF5 (NADH:ubiquinone oxidoreductase complex assembly factor 5): strong (autosomal recessive, PanelApp Australia) PMID:34797029
- NDUFS7 (NADH:ubiquinone oxidoreductase core subunit S7): strong (autosomal recessive, Labcorp Genetics (formerly Invitae)) PMID:10360771 PMID:17275378; definitive (autosomal recessive, G2P); strong (autosomal recessive, PanelApp Australia) PMID:10360771 PMID:17275378

Disease: mitochondrial complex I deficiency, nuclear type 3
Identifier: MONDO:0032608
